Organism: Drosophila melanogaster
Source: Alliance of Genome Resources disease annotations
Evidence codes: IEA electronic annotation

Associated genes (1):
- Rift (Riboflavin transporter): implicated via orthology, IEA based on SLC52A3 (Hsa)

Disease: Fazio-Londe disease
A progressive bulbar palsy that is characterized by motor, sensory and cranial neuronopathy and that has material basis in homozygous mutation in the C20ORF54 gene on chromosome 20p13.
Identifier: DOID:0080632
Synonyms: childhood progressive bulbar palsy; Fazio Londe syndrome; progressive bulbar palsy of childhood; riboflavin transporter deficiency neuronopathy
Parent terms: is a autosomal recessive disease; is a progressive bulbar palsy
